Phenotype: Vocal cord paralysis
Species: Homo sapiens
Database: Human Phenotype Ontology gene annotations
Description: A loss of the ability to move the vocal folds.
Identifier: HP:0001605
Synonyms: Inability to move vocal cords; Laryngeal paralysis
Parent terms: is a Paralysis; is a Vocal cord dysfunction
Child terms with annotated genes: Vocal cord paresis (17); Unilateral vocal cord paralysis (1)

Genes with this phenotype in their diseases (45):
- ADCY6 (adenylate cyclase 6): lethal congenital contracture syndrome 8 (OMIM:616287, 1/1)
- ATXN3 (ataxin 3): Machado-Joseph disease type 3 (ORPHA:276244, occasional); Machado-Joseph disease type 2 (ORPHA:276241, occasional); Machado-Joseph disease type 1 (ORPHA:276238, occasional)
- CAMK2B (calcium/calmodulin dependent protein kinase II beta): intellectual developmental disorder, autosomal dominant 54 (OMIM:617799, 1/10)
- DCTN1 (dynactin subunit 1): neuronopathy, distal hereditary motor, type 7B (OMIM:607641)
- DKK1 (dickkopf Wnt signaling pathway inhibitor 1): Arnold-Chiari malformation type I (ORPHA:268882, frequent)
- DLST (dihydrolipoamide S-succinyltransferase): Hereditary pheochromocytoma-paraganglioma (ORPHA:29072, occasional)
- DNMT3A (DNA methyltransferase 3 alpha): Sporadic pheochromocytoma/secreting paraganglioma (ORPHA:276621, occasional)
- DST (dystonin): congenital myopathy 29 (OMIM:621510, 1/1)
- ELN (elastin): Williams-Beuren syndrome (OMIM:194050, occasional)
- EMD (emerin): X-linked Emery-Dreifuss muscular dystrophy (ORPHA:98863, very rare)
- EPAS1 (endothelial PAS domain protein 1): Sporadic pheochromocytoma/secreting paraganglioma (ORPHA:276621, occasional)
- FH (fumarate hydratase): Hereditary pheochromocytoma-paraganglioma (ORPHA:29072, occasional)
- FHL1 (four and a half LIM domains 1): X-linked Emery-Dreifuss muscular dystrophy (ORPHA:98863, very rare)
- KIF1B (kinesin family member 1B): Hereditary pheochromocytoma-paraganglioma (ORPHA:29072, occasional)
- LMNA (lamin A/C): Autosomal dominant Emery-Dreifuss muscular dystrophy (ORPHA:98853, very rare)
- MAX (MYC associated transcriptional regulator X): Hereditary pheochromocytoma-paraganglioma (ORPHA:29072, occasional)
- MDH2 (malate dehydrogenase 2): Hereditary pheochromocytoma-paraganglioma (ORPHA:29072, occasional)
- MFN2 (mitofusin 2): Autosomal dominant Charcot-Marie-Tooth disease type 2A2 (ORPHA:99947, occasional)
- MLXIPL (MLX interacting protein like): Williams-Beuren syndrome (OMIM:194050, occasional)
- MYCN (MYCN proto-oncogene, bHLH transcription factor): Feingold syndrome type 1 (OMIM:164280)
- MYH14 (myosin heavy chain 14): MYH14-related peripheral neuropathy-myopathy-hoarseness-hearing loss syndrome (ORPHA:397744)
- NF1 (neurofibromin 1): Hereditary pheochromocytoma-paraganglioma (ORPHA:29072, occasional)
- PMP22 (peripheral myelin protein 22): hereditary neuropathy with liability to pressure palsies (OMIM:162500); Hereditary neuropathy with liability to pressure palsies (ORPHA:640, occasional)
- POLR1A (RNA polymerase I subunit A): acrofacial dysostosis Cincinnati type (OMIM:616462, 2/2)
- RET (ret proto-oncogene): Hereditary pheochromocytoma-paraganglioma (ORPHA:29072, occasional); Sporadic pheochromocytoma/secreting paraganglioma (ORPHA:276621, occasional)
- SBF2 (SET binding factor 2): Charcot-Marie-Tooth disease type 4B2 (ORPHA:99956, frequent)
- SCO2 (synthesis of cytochrome C oxidase 2): cardioencephalomyopathy, fatal infantile, due to cytochrome c oxidase deficiency 1 (OMIM:604377, 1/1)
- SDHA (succinate dehydrogenase complex flavoprotein subunit A): Hereditary pheochromocytoma-paraganglioma (ORPHA:29072, occasional)
- SDHAF2 (succinate dehydrogenase complex assembly factor 2): Hereditary pheochromocytoma-paraganglioma (ORPHA:29072, occasional); pheochromocytoma/paraganglioma syndrome 2 (OMIM:601650)
- SDHB (succinate dehydrogenase complex iron sulfur subunit B): Hereditary pheochromocytoma-paraganglioma (ORPHA:29072, occasional); Sporadic pheochromocytoma/secreting paraganglioma (ORPHA:276621, occasional)
- SDHC (succinate dehydrogenase complex subunit C): Hereditary pheochromocytoma-paraganglioma (ORPHA:29072, occasional); pheochromocytoma/paraganglioma syndrome 3 (OMIM:605373)
- SDHD (succinate dehydrogenase complex subunit D): Hereditary pheochromocytoma-paraganglioma (ORPHA:29072, occasional); Sporadic pheochromocytoma/secreting paraganglioma (ORPHA:276621, occasional); pheochromocytoma/paraganglioma syndrome 1 (OMIM:168000)
- SETBP1 (SET binding protein 1): Schinzel-Giedion syndrome (ORPHA:798, very rare)
- SLC25A11 (solute carrier family 25 member 11): Hereditary pheochromocytoma-paraganglioma (ORPHA:29072, occasional)
- SLC52A3 (solute carrier family 52 member 3): Brown-Vialetto-van Laere syndrome 1 (OMIM:211530)
- SLC5A7 (solute carrier family 5 member 7): neuronopathy, distal hereditary motor, type 7A (OMIM:158580)
- SYNE1 (spectrin repeat containing nuclear envelope protein 1): Autosomal dominant Emery-Dreifuss muscular dystrophy (ORPHA:98853, very rare)
- SYNE2 (spectrin repeat containing nuclear envelope protein 2): Autosomal dominant Emery-Dreifuss muscular dystrophy (ORPHA:98853, very rare)
- TMEM127 (transmembrane protein 127): Hereditary pheochromocytoma-paraganglioma (ORPHA:29072, occasional)
- TMEM43 (transmembrane protein 43): Autosomal dominant Emery-Dreifuss muscular dystrophy (ORPHA:98853, very rare)
- TNNC2 (troponin C2, fast skeletal type): congenital myopathy 15 (OMIM:620161, 2/4)
- TRAPPC12 (trafficking protein particle complex subunit 12): Early-onset progressive encephalopathy-hearing loss-pons hypoplasia-brain atrophy syndrome (ORPHA:500144, occasional)
- TRIM2 (tripartite motif containing 2): Charcot-Marie-Tooth disease type 2R (OMIM:615490)
- VHL (von Hippel-Lindau tumor suppressor): Hereditary pheochromocytoma-paraganglioma (ORPHA:29072, occasional); Sporadic pheochromocytoma/secreting paraganglioma (ORPHA:276621, occasional)
- ZNF699 (zinc finger protein 699): DEGCAGS syndrome (OMIM:619488, 1/13)

Further genes annotated to more specific terms (15):
- LONP1 (lon peptidase 1, mitochondrial)
- HAAO (3-hydroxyanthranilate 3,4-dioxygenase)
- PRX (periaxin)
- SH3TC2 (SH3 domain and tetratricopeptide repeats 2)
- GDAP1 (ganglioside induced differentiation associated protein 1)
- POLA1 (DNA polymerase alpha 1, catalytic subunit)
- JAG1 (jagged canonical Notch ligand 1)
- RILPL1 (Rab interacting lysosomal protein like 1)
- NUTM2B-AS1 (NUTM2B antisense RNA 1)
- NOTCH2NLC (notch 2 N-terminal like C)
- LRP12 (LDL receptor related protein 12)
- ABCD3 (ATP binding cassette subfamily D member 3)
- MATR3 (matrin 3)
- TRPV4 (transient receptor potential cation channel subfamily V member 4)
- GIPC1 (GIPC PDZ domain containing family member 1)
